GO term: ESCRT-0 complex
Species: Rattus norvegicus
Database: Gene Ontology annotations
Description: A protein complex required for the recycling of Golgi proteins, formation of lumenal membranes and sorting of ubiquitinated proteins into those membranes. This complex includes Vps1p and Hse1p in yeast and the Hrs and STAM proteins in mammals.
Identifier: GO:0033565
Synonyms: Hrs/STAM complex; Vps27p-Hse1p complex
Parent terms: is a ESCRT complex
Aspect: cellular component
Evidence codes: IBA biological aspect of ancestor; IEA electronic annotation; ISO sequence orthology

Genes annotated directly (3):
- Hgs (hepatocyte growth factor-regulated tyrosine kinase substrate): part of, ISO
- Stam2 (signal transducing adaptor molecule 2): part of, IEA
- Stam (signal transducing adaptor molecule): part of, IBA; IEA; ISO
